# precocious puberty, central, 2

Organism: Homo sapiens
Source: GenCC gene-disease validity submissions

Genes (1):
- MKRN3 (makorin ring finger protein 3): strong (autosomal dominant, Ambry Genetics); strong (autosomal dominant, Labcorp Genetics (formerly Invitae)) PMID:2462854 PMID:23738509; strong (autosomal dominant, PanelApp Australia) PMID:31041429 PMID:31636607

Identifier: MONDO:0014137
